GO term: cyclic threonylcarbamoyladenosine biosynthetic process
Species: Aspergillus nidulans FGSC A4
Database: Gene Ontology annotations
Description: The chemical reactions and pathways resulting in the formation of cyclic threonylcarbamoyladenosine, a modified nucleoside found in some tRNA molecules.
Identifier: GO:0061504
Parent terms: is a tRNA modification
Aspect: biological process
Evidence codes: IBA biological aspect of ancestor

Genes annotated directly (1):
- ANIA_04714 (tRNA threonylcarbamoyladenosine dehydratase): involved in, IBA
